Organism: Rattus norvegicus
Source: Alliance of Genome Resources disease annotations
Evidence codes: IEA electronic annotation

Associated genes (1):
- Lmna (lamin A/C): implicated via orthology, IEA based on LMNA (Hsa)

Disease: dilated cardiomyopathy-hypergonadotropic hypogonadism syndrome
A syndrome characterized by dilated cardiomyopathy and hypergonadotropic hypogonadism that has material basis in heterozygous mutation in the LMNA gene on chromosome 1q22.
Identifier: DOID:0111584
Synonyms: cardiogenital syndrome; cardiomyopathy with primary testicular failure; congestive cardiomyopathy-hypergonadotropic hypogonadism syndrome; congestive cardiomyopathy with hypergonadotropic hypogonadism; congestive or dilated cardiomyopathy with hypergonadotropic hypogonadism; dilated cardiomyopathy with hypergonadotropic hypogonadism
Parent terms: is a autosomal dominant disease; is a dilated cardiomyopathy; is a gonadal dysgenesis; is a syndrome; is a Laminopathies
